Set: NANOG
Organism: Homo sapiens
Source: Harmonizome dataset ChEA Transcription Factor Targets (part 2 of 2)
Set type: transcription factor
Association: target gene-transcription factor associations from low-throughput or high-throughput transcription factor functional studies
Measurement: association by data aggregation
Nanog homeobox.  (NCBI Entrez Gene Database, 79923)
Link: http://www.ncbi.nlm.nih.gov/gene/79923

Genes, continued:
IMPA2 EHD4 TRMT2A COX6B2 HAS1 CKAP2 DNMT3B GGT1 FAM20C FRRS1 DCDC2 LMO4 TMEM17 ARCN1 EXT1 PTPRN2 ADRB2 TMEM259 F11R DACT2 NKAIN4 LBR PRRX2 CITED2 CDH10
BBC3 SPDEF TNIP3 PIK3CD PDCD7 WDR27 MAVS MLLT3 KDR RPS6KA2 COMMD3 KIF13B FLRT3 HSH2D RFX1 DDIT3 TBCB ETS2 ATP5MC1 SPATS1 FSCN1 KCNB1 TDG ZSWIM1 PHF10
RABEP2 CUL3 CXCR4 ZBTB40 MSLN GMEB2 LRRN2 MBTPS1 SLC4A2 PDE9A INPPL1 IL20RA POLR3GL WDR36 ARHGAP45 SLC7A14 BRWD1 FHIP2A CDV3 LPAR6 CD59 SMYD3 PCNX1 AVEN SLC39A4
TET2 MPIG6B LGALS9 OTUD4 GABARAP STK38L HBP1 ANKRD13A LRRC23 IGF2BP1 COPS4 CEP68 ZFP36L1 CAPNS1 CLNK SLC13A1 GSKIP TCP11 MUL1 SNX13 PRMT8 CIB1 GINS3 DENND2A BECN1
DROSHA UBE2H TRIM32 BCL9 DSTN MPHOSPH8 GSDME FOXD1 OTOP1 SPATA31E1 CHAF1B TFCP2 KCTD2 DDX59 ZNF287 SNX12 ZKSCAN2 NLK GINS1 WASF2 KCNJ16 TRAF4 VIPAS39 TUBA4A TMEFF1
LYSMD3 CTNNA1 KCTD6 DEFB1 LHFPL5 TCF3 CALR BANF1 SATB1 MSANTD3 ZYG11B FNDC1 NFE2L1 CDK6 FRAT1 APOE HMGN4 SRGAP3 SFTPD GALNT8 MMS22L PLEKHM3 MTSS1 CPT1A ANK3
RAX C16orf46 CLK4 DLGAP1 CLTC GPAM ARHGEF2 AAAS RBM18 ARK2N TTF1 BIRC2 FIMP1 NDUFB4 C1QTNF9 SLC10A5 KRTAP13-3 GET1 ZFAND5 RCAN3 DIP2B PBX3 CALHM4 STAC HS2ST1
WDR6 GPR158 VRTN PGLYRP3 FERD3L MRPL4 TRMT61A RAB5C BCL6 GGT7 EPHA1 DRC8 ANKRD35 C8orf34 ST3GAL2 ETNK1 SEMA6D CDYL2 CDK11B UBE2D3 NEK3 FRMD4A BPNT1 PATJ SLC4A10
KLHL6 PECR FLAD1 EPB41L1 GPRASP1 RUNX1T1 CACHD1 FAXDC2 TBCK PHOX2B MTFR2 TTC39C FHIT CYCS GPR50 ETFBKMT BCL2L1 OIP5 CLIC1 TSPAN15 MAP4 CRELD2 NRAS ANKRD37 MTDH
H2BC7 HOXD12 OTUD7B EN1 KHDRBS3 PHC1 CALCOCO2 RASSF3 RRAS THNSL2 MSX1 LAMA5 MXD1 PHF23 NBEAL1 SARNP BAIAP2L1 CTF1 DNAJB6 ZNF277 BZW2 HSD3B1 DNM2 XPC FAM131A
RPN2 RAD51C PHF13 CCDC88C RNASE6 MRPS2 FBXL19 BCL7A PCLAF RHOB DSCAM BCOR TMEM170A TMEM256 FOXP4 PDE4DIP CA8 CD68 PARVB VTA1 BCLAF1 C1orf54 SNX18 IL6ST ZMYM3
SLC30A2 NDUFB3 BMPR2 SH3KBP1 EML4 APOM DUS1L GTF2H5 LIMK2 C5orf15 PRG3 DOCK8 USP12 CD9 AGPAT1 ZBTB7C TSC22D2 ELK1 CRTAC1 HAP1 ASTN2 DDR2 ADD3 LIF COL4A6
BHLHE40 ENGASE EFTUD2 AKT1S1 EGF MPPED2 KRT17 SLC23A2 B4GALT6 DPYSL2 RPL36 OAS3 AP3M1 TEX56P USP44 RPL21 TRA2A NES CD274 GTF2E1 LDLRAD3 APOH CCNL2 ASIC4 ZNF706
RORB ZNG1A SIAE CCDC60 PFDN1 PDZD2 MBTPS2 CPXM2 NLGN3 HDC FJX1 TGIF1 KRT1 CACYBP CADM1 CRYBA2 NPM3 SOX4 ZNF524 MRPL9 NCEH1 NCDN STARD13 CADPS2 IRAG2
MAP3K8 MDGA1 MTERF1 STOX2 DNMBP TSKS SAT1 KLHL34 DLGAP2 PHF12 TNFAIP8 UST CYP2R1 GTF2A1 AIRE TRH GJA9 DLGAP5 KIAA0319L EPM2AIP1 PARK7 SOCS3 LMAN1 IFIH1 PLBD1
DOK1 FAM3B ABCB1 TCIM ZCCHC10 JADE1 VEPH1 GSR OR2A25 PLA2G6 ERRFI1 LRP10 PCDHGA12 HNRNPA2B1 HSPA9 SH3GL2 POLG ERG28 CRIPTO HARBI1 UNC119B AMD1P2 CUEDC2 GTPBP3 GSE1
ISX CFH RBFOX1 POLR1F PAQR7 ALKBH1 ETV4 PCDHGB6 ORC1 MCIDAS PIPOX MBD2 PEX14 NABP1 CYRIA MYBL1 LARGE1 NMNAT2 HOXA7 SLC25A15 IFNA13 METTL8 TSPAN9 NEURL1 CAMKK2
ZNF367 NDE1 DOCK2 PLEKHB2 GNAL VRK1 RAPGEF5 AXIN1 KRIT1 AKAP19 AGBL4 SHKBP1 NRG4 KBTBD2 SNAP23 SERINC3 MBL2 TCAP DND1 CDK1 FOXN4 SLC25A23 MYO3B DNAJC7 CABLES1
RPS19 SNX29 PSMD12 CEP70 CDK5R2 GBP1 APBB1 HVCN1 OTX2 ASB13 HMGN5 PCTP CD2BP2 MKNK1 TLR4 IL27RA BASP1 TP53 PEX5L CCT3 TCP11X2 KANK4 MCL1 KDM4A BTBD3
RFNG KIF14 PIGG RPL13A CDK9 MEOX2 FBXO30 ZDHHC14 CCNJL SLC35A2 C9orf152 SARS1 TMEM52B PRPF31 HNRNPR CHST8 GPR87 GRIK2 CCNK IL6R OBSL1 PCDHA11 PSMB5 KIF16B ITGA3
TSSK6 RMND5A FANK1 ARL6 FERMT1 ATAD1 PLEKHG3 EXOSC2 MAP3K11 NDUFB2 SEC22B MLH1 MRPS24 VPS54 TUBB CHCHD3 EFR3A ZNRF2 CAV1 PRTG ZNF394 OAZ2 AKIRIN2 SNUPN ST3GAL1
ANKRD34A MYL1 DRAM1 NWD1 SAXO5 CCNG2 CSDE1 CADPS AMT MYBL2 HDAC6 UGGT1 CDADC1 ODAD2 RAE1 BAG1 TIMP4 ADNP ZNF595 OR8D2 ESRRB COL9A2 SLC15A1 DERL3 WDHD1
SPC24 EMP2 TMEM165 C6orf120 PPP1R16B MYL4 DCAF17 CDC25C VMA22 DNAI4 CD24 PDXDC1 CD79A CDH20 ARL3 IREB2 NCKAP1L PTBP3 SNURF LEMD2 SPIDR MMGT1 MLLT6 APPBP2 LUZP1
MAS1 CALB1 SYNPR MAPK8 HSPA8 GTF2B UBE2L6 ATP1A1 TP53INP2 ETNK2 FOXD3 HESX1 MMP10 DELE1 HAVCR1 ARHGEF10 TMEM154 KLF5 YBX3 CRYBA4 CCL25 TECPR1 SMAD3 STC2 L2HGDH
MAP7 TCEAL8 DDR1 MRPL47 CDHR1 PTPN12 RTL6 CCL27 ICMT ADAMTS10 MEF2B SCPEP1 LPP HACD2 HDLBP THAP2 BKGD RCHY1 WASHC5 FAM180A H4C2 FBXO17 GADD45A DENND2C SELENOP
PPDPF GMEB1 MMP9 NCK2 FBXL14 SCML4 EXOSC6 QTRT1 BRCA1 TEX14 PDX1 UBL3 PTPRE CLK1 ABCA4 COX19 CIAPIN1 THUMPD3 FOXO4 AMTN TSC22D1 PRKG1 SMCR8 TMC6 RPP30
CHRNE RAB17 CFAP298 HSD17B14 PROM1 NAT10 MAMDC4 HSDL1 HAL SERPING1 MRGPRE NAV2 FOXD4 COG1 ZBTB1 PPP1R21 NUFIP2 PARP1 NONO COPRS DMRTA2 NOAZFP TGDS DUSP16 POU2F1
NUP153 SPTBN1 CSAD BLVRA AKAP1 SMOC2 AKAP7 ACTRT3 TSEN54 NCOA3 RCOR1 NDUFB5 PTH2R HMCES IGF2BP2 HMGCR RIPOR2 GREB1 EIF3L ROMO1 ZBTB24 MUS81 TAC4 PNPLA2 HORMAD2
EPC1 OC90 GPR179 IFIT1 RDH10 KIRREL1 CDCA8 TBC1D13 HLA-DQA1 HCRTR2 GLB1 MOAP1 ATP5MF UTP18 KCNC4 GNS RNF4 GZF1 PPP2R1B CCDC172 RBM22 TALDO1 RPS13 SGMS1 ZNF250
DMRT1 CHD9 ABCA6 MAGOH CELF6 MFAP1 HOXD13 EIF4ENIF1 ACTR2 SRCAP CTNNAL1 SERPINH1 ADAM23 SEC11C PCNA KLF9 NPRL2 SLC2A9 TOP2A SRI TVP23B PLEKHB1 SF3B5 FUNDC1 RAPGEF1
SGK1 HSPA13 TACC2 TGIF2 EMC4 RAD23B RPL18A FEN1 ADK BRD8 STX2 HPD XRN2 SYNE4 TCP11L2 NME5 RNF25 ZKSCAN1 CLMB BNIP1 TCERG1L NCAPH LRIG1 HMBOX1 RBM4
CMKLR2 CLTB DALRD3 RHOBTB3 GPR152 SLC7A7 IAPP CXCR3 TRIM23 TIAM1 SYNPO ANKZF1 EVPL RFX2 MTFR1 CREB3L2 NDUFS8 PYGL STARD4 CGGBP1 CRADD PIP5K1A SEC61G TNFSF13 EGFLAM
EED BRD4 OSER1 CHMP3 PSRC1 TLR3 TMEM87B PCDHGB7 TTLL3 CBFA2T2 DDC PDE8B SIPA1L1 COQ10A BMPER RNF144A TTLL5 ICE2 KLC2 FABP9 MAPRE2 TPCN2 KLHDC7A EID3 CNTN2
CPLX1 RNF141 PRRT3 FGR STEAP2 ATP7B KCNQ1DN UROD MYO1E APOBR ZNF212 UBE2B EPS15L1 SBSN ANXA8 TMPRSS5 LDHC FBXO22 SLC12A8 FAM76B OTP COL8A1 OLR1 SELENBP1 U2SURP
GABRA1 TNFRSF19 TESK2 FOXN3 MRPL2 VCAN ABCC12 RGMA GPD2 STRN BAMBI ENO1 PUM1 MRTFA SYNJ2 FUT1 H3C6 CYB561D2 COMMD4 VWA5A NUP93 HEXIM2 EXTL2 FANCF SON
CUL7 NECAP1 IL2 PITX3 RAPGEF2 BMAL1 IGFBPL1 F13B GNAO1 UGT2B28 MFSD12 NR0B1 SERBP1 TGM2 ZNF428 GRAMD2B ALKBH7 STRA8 KCNJ1 RELL1 NIBAN1 SNRPC PCDHGA9 TMEM79 PDCD6IP
FDFT1 FBP2 COQ2 AKAP12 USP10 SALL4 DHCR7 SEL1L3 TAF6L DLGAP4 FLCN ANAPC10 PPIP5K2 LAMA1 CYP7B1 DACT1 FUBP3 PLAGL1 BUB1B NR2E1 DET1 HADH JAM3 PAX1 ALKBH8
CNTD1 EGLN3 DIXDC1 BMX CREG1 PDK4 PRKAG1 HIVEP2 RRS1 GAMT SUMO1 TJP3 MTMR9 HEATR1 WWTR1 ZNF536 CENPO CCKAR TRIM2 IARS2 CBX7 GARNL3 POLR3D GJB4 CHST1
CLIC4 NPR3 SEMA6A CALD1 KCTD15 CTDSP2 RNF114 FGF8 ESRP2 PLA2R1 DIO3 BARX2 SUSD2 MT3 NQO1 SLC12A4 HSPA1L FAM53B GUCY1B2 GALNT1 SH3YL1 NOP16 TDO2 CCNI SLC25A32
GGCT PREX2 ACTR3B KIAA2013 ME3 CHCHD1 TMEM232 PCGF6 NSMCE3 CUL2 GNGT2 ZNF260 IPMK LYVE1 PAQR3 GIMAP4 PLCG2 TMBIM1 SNX11 DPM1 SEC14L1 WRAP53 ZFP2 SMAD1 OR5V1
NKIRAS2 ASAH1 CBR3 DDX23 ZNF689 FBXO7 IER3 TANK RNASE9 HNRNPK SF3A2 RRAGD SPIN1 CCDC141 ICAM4 THEM4 ERCC1 PBLD LRRC41 TYW3 RPS29 PPP1R9B RPL17 MRPL42 ACTN4
MARCKS SEMA3E RAB24 SACS ZNF473 NSG2 PTGER2 CCNA1 MYSM1 PLA2G10 MED14 ZIC2 YARS2 ACTC1 UROC1 ITGA6 DPYS RASGRP2 SLC25A44 ECPAS TXLNA E2F4 PCDH8 ATP6V1G2 L3MBTL2
GRIPAP1 PARP16 GCLM PKN3 RAB9A ARHGEF1 HBG2 SDF2 HOXB1 SPATA16 ASXL1 NEDD9 LIAS NRIP1 RALA NFIB MFAP5 UBE2O ACADS ZC3H4 GART TMEM35A MMP11 SEMA3B NSMCE2
PITX2 C16orf96 VAV3 KNOP1 NXN ARHGAP39 FSTL5 PTPN18 ZCCHC3 DMTN ITGB5 LASP1 RANBP1 SUZ12 EIF4A1 MOCOS TRPM7 KAT7 EYA4 GJB3 MASP2 HDIP1 TGOLN2 DDX56 UBQLN4
RPL32 TRIAP1 TEX264 H3C12 IPO5 ADAM29 HELZ LGI2 CFDP1 BOC PCYT1B MEP1A SEC16A MRPL58 ARID1B POLA1 YAF2 SPIRE1 VTI1A MLH3 SIKE1 CCN2 LHX5 KMT5C SPAG6
MAP3K5 APEX2 ZSWIM4 SPMIP3 SEMA6C COQ9 SYNM CRMP1 TMEM167B TM9SF4 NUDT1 ARHGAP28 DNAJC27 S100G ZMYND11 ENAH DGAT2L6 MSL3 SCAMP5 FEZF2 SHOC2 FGF20 CLDN5 DAB1 ZNF76
ADAMTS18 JAK3 LDLRAD4 UBALD2 PRSS8 SLC6A9 DAXX SNCG SLC18A1 MARK2 CLDN1 TCIRG1 SCML2 TCEAL9 ZNF235 QTMAN LYSMD1 FNBP1 PRKAA2 SRARP LURAP1L TMEM132D COL4A2 SMPD2 ADA
TTC9B DRAM2 ARIH2 G6PC2 RPS14 KIAA1217 TGFA COPZ1 SLC26A8 ELAVL2 ST8SIA6 CCNQ TOR1A MYT1 AP2B1 PPP2CB ITGA5 MLXIPL GID4 TNFSF12 CNTN3 SCML1 MUSTN1 TBK1 RPS15
GALNT2 SRRT UBL7 MTCL3 PKLR SLC45A2 ST8SIA4 CSRNP3 UTRN SLC15A3 ACOT1 CTBP2 GJB5 NHLRC2 R3HDM1 SSH2 STX1A RXRG FOXH1 ARF4 IGSF21 FMR1NB BST2 GPR83 ATF4
CD6 LRFN2 HMGB2 IDUA SASH1 POU4F3 TMEM245 ID1 DGKQ MYO1F CPB1 PAPSS2 SLC49A4 TAPBP PCGF1 RPE CLN6 HEXIM1 RPS19BP1 LRRC39 HOXC12 SMPDL3A SEC61A1 ATF6B CD37
MMP2 MAK16 ITGB1BP1 GSK3A NR6A1 SLC10A7 L3HYPDH CD99L2 SLX4 SH3BGRL3 UNQ9370 ABHD8 PEX2 SUN1 TBX3 HOXA11 MSH5 SCGB3A2 SLC36A4 FBXL2 DNAJC18 CALN1 POLR3G LRRC28 TUBB4B
AK4 NEBL SUMO3 BMP5 CCDC28A TMEM139 COG8 CDKN1A SPNS1 FAM13B EMC7 CCDC57 GNMT PTHLH RAB11FIP5 SSBP4 CLPB LEMD1 DARS2 SCGN HPGD NVL TUFM CUEDC1 EFCAB11
TSPAN17 PGBD4 WIF1 HMMR IFITM1 TP53BP1 ZNF623 NEUROG3 GTF2A1L DYNC1LI1 ABCA5 BAG3 SYT14 BOD1L1 EFCAB6 ATCAY SETD5 NEXMIF OS9 ZBTB16 NEIL1 ADAM17 LAMB3 CKS2 POMP
TRIM35 NYAP1 RBP1 BHLHE22 AR MN1 HBS1L FNDC11 EDN1 MTHFD1 TUBB3 ARL4C IFI16 GOLT1A TMED1 ASNS NEMF NKAIN3 TSPAN14 ZFP37 ZGPAT KHDC3L BET1 RBM24 PKNOX1
ZNF202 DMXL1 FGF17 GOLPH3 CUX1 TM7SF3 NF2 STXBP4 TLE1 SPOCK1 RNF26 KLK7 EPC2 CLYBL SLC27A1 PDZRN3 G2E3 TBC1D17 ARID4A LYG2 TSPAN6 USP5 SLC38A11 RPH3AL SHBG
TMEM131 HYAL2 SLC1A3 SYT3 SERPINB1 PIGB CMYA5 LIX1 PKNOX2 CDCA2 ARHGAP17 FLJ46347 BTG1 SEPSECS GLRA2 FXR1 POLD3 NRSN1 NRDC ZNF180 SP2 DCAF11 POU3F2 HSPA2 NHEJ1
IFT70A SLC25A1 PLEKHH2 SGO1 GOLGA6A SLC29A2 NOL6 PGGHG ZC3H12A HNRNPA1 KCNA2 HAX1 CSMD3 BTRC MED27 MTERF3 TMUB2 ZNF317 PLCD3 RAI14 CLEC4E CA2 CCDC7 WIZ ATP10A
FOLH1B PTGDR SPACA1 CYTH1 LOXL3 C2CD3 HEXA TEX36 SPRED2 KRT8 SLC25A5 PTGES SPRY1 LOC100652824 KDM4C MMACHC RCL1 CCDC171 MACROH2A1 SHC3 KLHDC3 ANKRD11 MYF6 MED23 GNL1
SERPINA1 CDC7 GMNC FBF1 NCAPD2 EML6 PDGFA MLLT1 CHMP5 ACKR5 FOXP1 B4GALNT3 NANP SLC25A4 RTEL1 MYD88 MPV17L2 UBE2C DDIT4L RIPK3 ARID5B ITPRID1 H3-3B TUBB2A DIDO1
MTHFR NIBAN2 B3GNT4 ITSN1 MYB SLC38A1 RAB8B CIC CACNA1I PPP1R12B LRP3 TNFRSF12A FEM1C PRKAB1 SART3 SLC2A3 HGD MACROH2A2 TENM2 EBF3 NANOS3 PLA2G2C CRBN TRERF1 C9orf40
CNTFR CAP2 SLIT3 CEACAM18 KCNRG TMEM81 MTMR1 SLC12A7 FBXL9P MAX ZFPM1 TM4SF1 CST9 COL18A1 KMO MCEE RIT2 GLMP PPP2R1A NRXN3 VWA8 PICALM MTRR CTSF AQP11
KCNJ9 HMGA2 RAN POLR2E PERP CD3E OR4K2 TBX18 MFAP3 FLI1 ATP6V1F PBX1 TRAK2 ZXDC TCEA3 BHLHE41 PDCL HLF RIPK4 UQCR10 ISCU ZNF551 GTPBP6 BPHL INVS
EPHA2 BRPF1 WDR82 SLC38A12 TXNDC15 PDLIM3 DMAC1 KAT6B PSMB1 CCT8L2 NAA40 AOX1 EIF3M XRCC6 REV3L MAP10 DNAAF11 UNCX SLC9A8 SOS1 ZFHX3 VILL VSX1 HOXA1 FUT9
HNRNPF SLC25A36 VTCN1 PIK3C2B TMEM60 FTLP3 FBXL13 UNC13A SOX7 CDKN1B CEP152 GPC4 GNRH1 PGRMC2 AKTIP CHD7 BCKDK CNGA3 TBC1D1 UBR1 DDX47 OGFOD3 SPATA3 PLCE1 TOMM70
BBS2 ZNF519 GSPT2 INHA PMEL OXR1 SNX20 RNMT MRPS23 PIK3C2A ATN1 LY6G6E COIL CDC16 KRR1 USO1 ILF3 CD8A MIS18BP1 GATAD2B C15orf62 NOCT GTSE1 ZP3 GATA3
FAM234B CRYZL1 COX20 FOXC1 ARX LIMA1 H4C11 SOX6 HIP1R RPAP1 CCDC158 RMDN2 SLC5A11 TMEM160 VBP1 PRR14 AURKA LRRC57 NR5A2 KAZN OR2H2 BCL7C DLC1 BCL2L14 FGF5
DECR2 EXOC3L1 TXLNG RSRC2 CHL1 MCAM ADAR VSTM5 BCL2A1 C3orf38 ALMS1 DSTYK PRDM1 PXDC1 ECH1 SETX NKX6-2 ST6GALNAC3 TRAF1 ZBTB34 VRK2 SYNCRIP KRT9 TBC1D16 TIMP1
AP2A1 ASB4 PLEKHA3 USP39 SEMA3A MTUS2 FAM161A OLFML3 SP3 GSTA3 ZNF830 CEMIP2 HMCN1 HOXB13 DPEP3 FSTL1 MOB4 TCF19 ZNRD2 TIGD5 SLC25A13 SNX24 PRDX4 TRAPPC13 C22orf15
HOXD11 RCC1L BUB1 PCDH1 TTC13 ACO2 ZNF248 DOCK9 ZNF217 HES3 ABCG4 DMKN RBMX LY6G6C SLC44A3 SHISA2 BRIP1 GPD1L FMO4 CEBPZ TRUB2 CKB OLFML2A ATF3 TAPT1
ATP5PB ANKDD1B LRCH4 RETSAT TOX4 TMEM50A TBP CDC37 NAT8 PHF5A ANO9 UCMA TBC1D25 PKM PPIL1 DNAH5 AKIP1 HMGXB4 ARHGEF26 ARFRP1 MYOD1 GCHFR FAAP24 ATG10 OAT
CAPRIN1 NDST1 PRKD1 MDM2 B4GALT5 BFAR PDLIM4 PRF1 PLA2G2F SNCA LHFPL2 CXXC1 LOC153684 DAGLA NBR1 WDR49 INPP4A ANKRD6 NOTCH2 TMEM168 FABP3 PPP1R17 PALD1 NAB2 PPM1E
POU5F1 CNIH2 CPM PARP14 LAP3 CNGB3 CCDC86 DPH7 CA11 SNX10 ZCCHC13 SRPX2 BAZ2A EEA1 ZNF91 ZDHHC6 COL7A1 RPE65 MS4A10 BMERB1 TNPO3 EIF5A UPK1A ADCYAP1 RGS16
CRYBB1 RRAGC FKBP3 PNP AP1S3 SETD7 CDH3 ZNF286A SLC2A2 ELOC FEM1A NUCLEOLIN TMEM45A PRIMPOL IGFBP5 NFE2L3 METTL6 RPL8 DLG1 TTC8 ESAM SERPINB3 TREM2 KIF15 MATCAP1
KCTD3 DDX39A HECTD2 MECOM STK11IP MNX1 COTL1 CRLF1 KMT2C AQR INA DUSP1 GCSAM NPSR1 NMT1 PLXNA2 YWHAZ SAYSD1 H2BC26 OR2B11 VCF1 HSDL2 KDM6B MCUR1 CASP3
RANBP17 GPRC5B PARG TAMALIN ITPKC ALDH7A1 GALNT3 DPPA4 MGRN1 LHX2 PNISR UBXN10 CYP11A1 CYP2G1P COX6B1 PLEKHH1 EIF3D SRD5A3 ITGA1 LCOR SCRT1 SGO2 ZNF397 SUGP2 CASP8
TBX20 C5orf24 GP5 SFI1 NUDT3 ORC6 RPF2 NIPAL2 INHBA TP53INP1 TTPA ABCB6 RGS6 LONRF2 PARD6G GLIPR2 RNF135 SPRYD4 CACNA1E NUCKS1 RTF1 CTNND1 LGALS8 EGFL6 ZBTB20
JUP AGK COG7 MSH6 UPRT NFIA HNRNPM ZIC4 NCOA5 METTL27 TACC1 TEAD1 IL2RG WDR91 TINF2 MRPL50 OR5I1 CNP FASN ROBO2 RRP1B G3BP2 PRKN ZWINT PNKD
SPIC ADAMTS9 F2R CELA2A SOX13 VPS35L NSUN3 RANBP2 LMBRD1 S1PR5 DCC POLR1A SACK1E GOLGA4 BTBD9 GNG3 IFITM5 SEMA4B FLT4 GTF3C6 PPP1R10 DCAF13 TPGS1 INTS9 KLF4
SASH3 HOXB3 SLC46A2 DSE ABI2 ELL3 AVL9 ERBB2 ZFP91 MOBP AGTR1 PLEKHA7 RPRD2 LYRM1 PHTF2 TECTA C7orf33 ZDHHC15 LMO1 UTP4 BMF AFF4 ADAM28 CACNA1C PTPRZ1
HIVEP3 EIF4G2 LSM5 SIRT1 PEX12 ZNF385B BAG5 LFNG GLA HNRNPL CFAP206 MRPL52 BDH1 NOA1 MAP4K4 NPAS3 INO80C BTLA PTK7 CENPA MMADHC PRR13 GGA2 NDUFAF7 LRRFIP1
KIF18A KLF11 DHDDS TFAP2C DLL4 SERP1 ABHD5 CHRNA9 ST14 RPUSD4 ETF1 MAP4K1 CD164 FGFBP1 GSN LHX1 ATP1B3 PRSS30P STAT2 BICDL1 KDM3B UFL1 SSU72 LRRN4 S100A1
TYK2 OSGEP KLHL2 UNC5B SEMA3C BAIAP2 THOC1 SLC7A9 CDX4 CFAP263 PPME1 UCK2 FAF2 COQ7 TXNL4B MRPS31 FAM162A SPAG7 C1D AJUBA ZNF112 FGD2 CELSR2 RIMOC1 EYA1
DNAAF1 CYB5R1 OMA1 ROR2 VPS53 SSTR3 ALG14 ZCCHC7 C9orf78 TARS2 POP1 NFKB1 ARHGAP32 UNC5C PPP1R1A NDUFS5 SPTLC2 HAS3 AMPD3 PARP6 SEMA3D NSA2 ZFHX2 PHF8 H3C3
FBXL4 ZNF331 DDX39B MPP4 CCDC12 SCAF4 MED29 CHAF1A SPINK1 TRIM6 EP400 SENP1 CA4 TLE3 ANGPT1 KLF12 PPP3R1 EPB41L4A SLC35F3 ACADL CDK5 RRN3 RNF2 EEFSEC SLC2A1
TOMM40L CA13 BCR KCNN2 TBL2 HOOK3 AQP2 GALNT16 CNOT10 CMC2 ADAMTS4 HNRNPDL DCP1A LGR4 SIAH1 RIF1 CPED1 ARMCX5 XPNPEP1 ACOT13 TCF20 SPAG9 CES5A SLC37A1 PML
NGF FOXJ2 FGF10 PSORS1C2 C3orf70 PGAM5 PSMG1 ATP1A3 SPSB4 ANKRD44 GJC1 EIF4E2 KYNU KATNB1 TMC7 GRK2 TAF1D EHMT2 SAMD7 ZFP82 ZNF547 PTCH2 H3C14 GCNT2 ZSCAN22
CYREN COX6A1 OSR1 GMFB GATC ARC GRIA3 MAD1L1 NT5DC3 SUPT7L HMG20B ABTB1 CYB5A TNRC6C RABAC1 S100A10 TBC1D10B DPH2 RAB37 TLE2 TCF21 FADS2 CEP170 ENPEP RPS6KA5
USP11 ABCB10 MEMO1 HYAL3 TBCA R3HCC1L LRP11 HTRA1 SLC43A1 CDCA7L PCF11 STX3 TMEM140 CCDC47 TXNL4A AMMECR1L TGFBI RPA2 ARHGAP12 PARP9 TMEM123 EMB CNPY3 GRIN2B NOL3
PTPRG LANCL1 ADGRL3 ZSCAN32 PRDX1 CHKA GSX1 VDAC1 SLC46A3 WBP2 BST1 GPRC5A ATP6V1G3 DST SPSB1 TMIGD1 OR52M1 LLGL2 PPP3CA SHE HERC4 UNK TMSB4X FKBP14 KCTD9
GLOD5 CDKAL1 TGM1 MC3R FGD1 CCND2 E2F2 SET DIS3L TIPE2 DAPK1 DDX54 MUC1 MTERF2 GJB1 CFAP57 PON2 ATP8A2 SOD2 RFFL HELB PCSK1N CWF19L2 SRP9 MDM4
PNO1 XKR9 STARD9 SIK2 CCDC106 MYC NPL FECH SPRY4 DERL1 NKAIN2 SRC VPS50 GRM1 COCH EIF4EBP2 RIOK1 OSTM1 CDH4 POU6F2 TFAP2A RWDD2B ZBTB8A MTPAP LRRN1
ELOA CBFB LOXL1 EPHA7 TLN2 CHCHD2 NFASC HAND1 L1TD1 DHX40 GEM PLA1A GNG10 M1AP SATB2 BACH2 PIP4K2A GTF3A DGKE MPPED1 MAB21L1 TMSB10 KNG1 NEK9 BARHL1
PSIP1 TERF2 TFB2M TNS4 BCL11A ONECUT1 OR13C3 ZNF280D ANO1 CETN3 LTC4S XBP1 SLCO5A1 CCDC191 PLAAT3 DRG1 RXFP4 MEX3A CHLSN GRIN2A MS4A5 FBXO46 KMT5B MDFIC PPP1R3F
FUT2BP RBPJ AKAP3 SCD5 TXNDC17 PTPRO HSPB8 RITA1 UBE2E2 MYT1L HMOX2 ATXN7L1 SLC7A5 NKX2-8 GPX1 GLUL FSD1L ANKRD60 SHTN1 VARS2 PLD5 ADAM19 H1-2 HTR7 POLG2
DUSP19 RNF17 CLN5 CDC23 UXS1 P2RX3 LETMD1 CRYGD ASCC1 DGLUCY FGF6 ZIC1 COPZ2 LCMT2 SPECC1 KANK2 ESX1 AWAT2 MARS2 TYRO3 CNIH1 DOP1B DGKZ GET4 FBXL17
ANTXR2 ASIC2 HOXB6 RHOA MBTD1 SHC4 SHQ1 MBD6 GPN1 STC1 TUBGCP2 CLCN3 PCDHGC3 ATAD2B TNF ST6GAL1 SYNGR1 DNAJC5 TP73 CD47 CXCL12 HOXB4 SHROOM3 USP22 CCDC14
PWP1 RASL11B TTC23 ISL1 CAMKMT VGF TMEM131L LEFTY2 C1orf159 USP6NL MEIS1 AP1G1 ACTL6A SMAP2 SPARC AGFG1 PPM1K UPK3B ADAP1 ITLN1 MRPL27 TOM1 CCDC174 ABCE1 BSCL2
STK38 SDCBP2 ZNF48 JMJD6 SUCLG2 BTF3L4 TNP1 CCM2 WEE1 PPP2R2B CDH12 TSR2 SLC24A2 CASQ2 FGF2 ANXA1 THOC7 RABEP1 SMAD2 EPOP GPR157 SGMS2 EXOSC3 SFXN2 CXADR
FOXA2 GPR19 RAB4B DNER ATP1B2 FOXG1 VIT PACS1 LIN28A EBF4 SMYD2 ARHGAP4 ABCA8 RASL10B NDRG4 MDK SLC25A40 PRKCB PIGV NOSTRIN HDAC7 PDGFC UGT2A1 ATF1 CCDC9
MGC45800 MIER1 YPEL2 AAR2 LOC101928991 PRKCD PEF1 ABCD2 NRTN TPM4 SPATA24 USP48 VEZF1 FAM3D NOD1 SUSD1 NELL1 ODAD3 AKR1B10 PDSS1 RHOF PDZD4 DUSP4 KLHL5 ATOSB
FBXO31 DCBLD1 PELO COBL ZSWIM3 TRPC5 NME4 ABI1 DNAJC6 ZFP64 LENG8 COP1 CCNE2 CD14 HSF2 RAB27A ADAMTS16 SMARCB1 HS3ST3B1 IMMT LRR1 ADCY8 LTBP1 TAS2R7 FCGR2B
SARAF TRIP6 ACHE SLC27A2 MYPN PPP1R26 CYB5R5 TRMT1 ZEB2 AURKB CHRNB4 RAB12 RAP2A SNTG1 CBX1 CYP51A1 GPNMB LRAT CNNM2 KCMF1 S1PR1 ENPP3 KHSRP CFAP418 NEDD4
KNDC1 MICAL1 SCTR PLK3 ZMYM1 KCNG4 CPA4 RIN1 RNF31 MICU1 SPA17 CENPV RHBDD2 PDE6H TNS3 PSMB4 NDOR1 PDPK1 NOC3L LMNB1 PLEC CTSV ACYP1 RNF121 XKR5
GIGYF2 MIMS2 CD86 SELENOV GOLPH3L APOB SMAD5 AP3B2 TTYH1 SMPD1 PPP1R35 CLEC1B SLC25A17 SERPINA3 MDGA2 TBKBP1 GNAT1 MUC4 TUBA4B OAS1 LMO3 RNF13 FBP1 MAP3K7 KLHL21
LMAN2 TMEM108 HSD17B3 NUSAP1 RYR2 C6orf118 AK2 LYST RANGAP1 LRRC8D BAIAP2L2 CADM3 GNB5 FYRD1 GTPBP4 XRCC5 CCDC150 OSR2 KRT84 GUCA2A MAGEB3 ATOH7 ATP6V0B ACACA TRAF3IP2
COPS5 MDH1 PTGR3 ALK RBM15 TOMM40 AIMP1 CLDN6 IRX1 GPR107 NFIX CDKL4 NGFR SDK2 EPN2 SH3BP1 PMF1 CKS1B USP43 ATP8B2 PLIN2 TMEM64 LAMC1 RGMB WWC2
RBBP5 ATP6V1A KLC4 NUP42 MSGN1 ODAD4 DCTN2 CER1 NUTM1 MAGEH1 PTEN STAMBPL1 CNTNAP1 PIK3R5 ELP6 POLR1H LRRC36 BBS9 STIMATE-MUSTN1 ADPRM UBXN8 COQ8B UBE2G1 CNOT6 NFAM1
GIP KIF13A FBXW4 GOLGA7 FZD5 GPT2 SPINDOC TEFM TRIM25 SRSF4 TLK1 ARL5B MAP7D1 MTFP1 ZNF569 SNX5 PLEKHM1 H1-3 NDRG3 GRB2 RNASE11 EPCAM KLK15 KMT2E ITPK1
RPL23 FAM81A C11orf24 SLC2A13 SEMA5B ZNF205 RNF41 HSPB1 RAP2C SYK SOX21 ODF1 MYO5A RBBP7 C1orf116 APOC1 LSM12 LY75 PPA2 CELF2 FBXL5 DNAI3 TIGD2 IL22RA2 RIPK1
EEF1E1 SMAD6 ZNF780A VPS41 B4GALNT2 FBXL3 OGT POLE RIOX2 ATG5 CHORDC1 MSMB CERS4 MYO1B FKBP4 PLAT MED31 ZNRF1 DLX6 IL11RA C20orf96 LIME1 TFAP4 LHCGR ORC5
DZIP1 PAN2 ATP11C TBXT SMPDL3B FOXN2 APBB2 ESF1 BNIP3 KAT2A PARP8 FYN H3C4 UBE2E1 CNMD MGAT3 FOLR2 GALK1 PTGIS KLK3 LDHD CENPI QRICH1 CASC3 CRISPLD1
MRAP2 UBE2D2 VPS52 RPS6KA1 APOBEC2 USP1 EXD2 EIF5B FAM110B SCG5 CWC15 MCM3 STT3A TMCO6 RBMS2 IVNS1ABP NOTUM AMMECR1 GPR161 HDAC1 NANOG TMEM38A C4orf17 NKRF PLEKHA8
HNRNPAB WDR62 MB HDAC10 ITPRID2 ZMYND8 NRSN2 CDIP1 CINP ACYP2 NUAK2 DENND5B DOCK4 CCDC160 PHF19 TMEM181 ATG2A PLA2G4E LNX1 SPTBN2 DHRS3 EBF2 EIF4H MORF4L1 TNPO1
SLC20A2 PPFIBP1 TRIM5 GNAS PREPL CAPSL GEMIN7 ACOT12 ITGB3 ARRDC1 DESI2 SUB1 TMC8 LINGO1 MTM1 SEMA4F PTTG1IP DCTN6 FAT1 OR5A2 SLC14A2 LATS2 NUP35 SCYL2 GOLGA5
EIF4A2 TBL1X SMARCA2 KDM5B HOXD3 GPRIN1 PPP2R3C MBIP NFE2 TRIM36 DNAAF3 TERF1 LDHB CORO2B TMEM161A SH3BP4 DNAJC8 PLEKHA4 FMR1 MAFA ZDHHC23 ATP6V0C SLC1A1 NCOA7 PCDHGA7
THSD4 PIGL KDM8 MGAT5B LHFPL6 ZFP1 FOXO1 TCF12 ASIC1 PIK3CG ELK3 ETV1 BARHL2 MVB12B MAP6 SIX4 GFUS SPSB2 LSM3 DNAH14 DNASE2B EPHA3 RSPO3 SRSF11 NDUFV2
LYPLAL1 ATL3 DHPS SPAG17 LTB SLX4IP HAPSTR1 ACSBG1 DSG2 PCDHGA8 ZBTB45 COA8 ARMC12 ACSBG2 CNST NCOR2 CHM TIMM21 MYL12B SLC25A41 CCDC85A RBFA PRDM14 ACADM SLC68A1
PPP1R14B RB1 CREB3 FBXO32 FIRRM CRTAP ZNF865 OR7E24 GAD2 HS6ST1 DTX3L HDHD5 SNRNP70 PXMP2 TMEM130 DNAJC9 AASDH LIN37 CSE1L TPM3 MAP1LC3B PMPCB SCNN1A LRP6 OLIG3
PRICKLE3 CDC14B NR3C1 RAB30 MYO1G JAML MAPK6 MCTS1 DAG1 BRMS1L FLYWCH2 RFC5 KNTC1 OTUD7A IER5 FANCC KAT2B LARS2 IKBKE SNAPC3 PRKCI NR1I3 METTL3 BRINP3 OVOL2
PHF3 ZZZ3 ENTPD1 BAZ2B TAAR5 CYYR1 KBTBD8 NHSL1 PIANP CRP SALL1 GRM4 BHLHA15 SMIM3 AKR1D1 MRAS ZBTB46 TOMM34 PLRG1 CDH9 HPS4 VAPA CORO1B IFNGR2 FBLN5
DCLRE1A EFEMP2 UBXN2A TMEM138 GRIK3 C9orf50 ERAS FGF21 EFHB SMTNL1 REP15 GAL3ST1 IL13 GANC MARK4 EMX2 RTN3 DDIT4 CDK2AP2 ZNF354A RAB4A EREG TRIM66 CCNC IL1RAPL1
NGLY1 DUSP6 NSD1 ZNF444 PIRT RFX5 HNRNPLL GPSM2 SPESP1 KCNMB2 ATXN2 MTUS1 KPNA3 TRIP12 HDGFL2 TFCP2L1 C2CD5 KLF3 ENPP6 MPDZ GIT2 NEUROG1 ITIH4 CCN1 GEMIN4
TIA1 EIF1AD NCF2 MC1R GRAMD1B USP46 RBMS3 PDHB TDRP RASGRF2 ZNF22 PLD1 ENO4 UTP11 AMOT NME1 HLA-E CIMAP1A PSEN2 CA14 JUN FAM53A SLC37A3 KAT6A PDE6D
SAE1 BFSP1 MVD EIPR1 H2BC3 ZNF513 ZFHX4 SRSF3 TMX2 CCNE1 FBXO4 LCA5 TAGLN2 RHOJ TRAPPC5 LEKR1 RP2 H4C5 PALS2 SLC16A6 TTBK1 NUP58 KDELR3 BTG3 APEX1
GSTT2 ONECUT2 CITED4 AXIN2 CSRP2 MATN1 PRPF18 AOAH SLC26A7 METTL23 OR10G7 TRIM44 ZNF146 LRRC18 RSF1 CRIPT GSC TRAPPC9 VKORC1 FER ARL15 CDYL HUWE1 RPS17 GRSF1
NTMT1 COL4A5 SLC26A1 ISG20 CPS1 CCBE1 TTC39B EPS8 RNF220 HMX2 NR2C2AP EFNB1 TAL2 USP3 PSME3IP1 EIF2B5 RXFP3 CTCF ZC3H11A UTS2R CSPG5 RASA1 FBLIM1 QKI CAPZB
PTPRT UBE2Q1 OAS2 NCOA2 URGCP ADH7 SS18L2 UPP2 GCLC COASY PEG10 DPAGT1 GMFG PHYHIP PDHA1 STXBP2 RAI1 ERGIC2 SSMEM1 SMARCAL1 HMGB3 CASP9 SRSF9 TM2D2 AP3M2
ENPP2 HARS2 RCOR2 MAPKAP1 UBTF HINT1 NFS1 KRTDAP MAPKBP1 POLR2J2 SH3RF1 RTP4 ZNG1B CCDC127 E2F5 DIPK1C KANSL1L MYBPH CFAP100 OSTF1 AQP3 ZNF7 GTF2H4 VAPB RBMXL2
WSCD2 CXXC4 RRM1 CDS1 CDH22 ABL1 ZSCAN12 DUSP14 WDR73 FGB SNAI1 SLITRK5 ENOPH1 CTSD CD8B TNFRSF1B ZNF496 SULF2 DNAI7 RAB5B SCAMP1 EXT2 ATE1 MOB3C SLC7A5P2
SLC19A3 SLC40A1 MEF2C ATP5IF1 HIKESHI STRA6 NRL CASD1 RBPMS LGR5 UBE2G2 MTCL1 TTN STMN2
